Organism: Homo sapiens
Source: Enrichr library Rummagene transcription factors
Set type: gene sets mined from supplementary tables of open-access papers
Resource: https://rummagene.com/

Genes (116):
UGT3A1 PTTG1IP FCGRT PRKCB FDX1 ARRDC2 TNFAIP6 SLCO5A1 ARTN SLC24A3 RUBCNL RCOR1 QTMAN SORD UTS2 SLAIN1 TCF4 ITGB2 MMP3 GRP KIT TRIB1 WDFY2 MAPT TOX2
OPCML PREX1 LYVE1 GNA14 TCF12 JCAD DUSP6 F2R MIB1 KMO SLIT2 SOX6 CREM GAS2L3 MLLT3 CTTNBP2 PLPP6 UGT3A2 SPRY4 RNF182 APOL6 PPP2R2A DCLRE1B LAMB3 KCNE3
ZNF703 LRATD2 KDSR ST6GAL1 APCDD1 ABHD6 CDH23 OSBPL7 CYP4F22 GLCE MMP13 CYYR1 EZH2 PDGFD PTGER3 SLC17A7 PHOSPHO1 CHST1 PCSK2 CLDN1 CDH8 KLF15 TRMT9B CAMK1G DAPK2
ZNF704 FREM1 RAB3IL1 NELL2 PRRT4 RGL1 ABI3 G0S2 POU3F1 JAKMIP2 PTPN13 CSRNP3 SP6 LINGO1 MYO10 KCNN1 SHISAL1 PTPN22 CALCA FOS IGF2BP1 CSPG5 CYRIA HMCN1 GNGT2
PGLYRP2 FEZF1 CDK14 ABHD3 SCNN1G SH2B3 NWD1 FADS3 ATG16L1 ATP1A1 ADRB3 SPATA13 GADL1 ADGRG2 DAPK1 SEMA3D

Gene list: PMC9374162-mmc3.xls-126 Gene Details MSC EF EWSZF7-Gene Name MSC
Study: PMC9374162
